Organism: Homo sapiens
Source: Harmonizome dataset ENCODE Transcription Factor Binding Site Profiles
Set type: transcription factor binding site profile
Association: gene-transcription factor binding site profile associations by binding of transcription factor near transcription start site of gene in cell line
Measurement: transcription factor DNA-binding by ChIP-seq

Genes (311):
LINC00313 SOWAHD TLE1 SLC22A9 RIN2 ACP4 ASAH2 MIR3648-1 RAMP1 ARB2A ITFG2 F2 HAGH WASF3 CCN2 YPEL3 NR2F6 APOF CRLS1 LOC100128176 LAMB2 BABAM2 LCK PEX13 SNORD17
AMBP UGT2B4 SNORA41 EEF1B2 DHCR24 TJP2 OR8B8 ARSB TRNP1 SERPINA7 CCDC90B SEMA4G WDR74 PTPN23 GLTPD2 MIR548H2 PUS1 MLLT6 IGDCC3 GPC3 MNX1 KIF21B RBKS RRBP1 MBL2
IDH1 NEK2 CA5A PDPK1 MIR3193 TLR1 TF ACSL5 LINC00862 CCDC38 DUS1L ME3 FCHO2 IL17RE ZNF512B SLC45A4 TMCO6 LIN54 SCARNA27 ZBTB20 LOC148413 LGR5 SAXO2 SCMH1 VMO1
CCNL2 APOE MLXIPL MCRIP1 CHI3L2 GLT8D1 VTN TRIM44 ACTMAP PHF10 GPR108 MIR3687-1 UTP14C TSPAN9 SKP2 LOC100505782 LASP1 SNORD51 CYP7A1 FAM169A PAK4 RNU11 LINC00273 SLCO1B3 VPS54
FLJ42351 ABCB7 ZNF710 LYZ MRPL46 HAL TCAF1 TBX6 FASTKD1 SLC20A1 BHLHA15 OPN1SW FGD4 CHRNA4 C5 MRPS11 MIR7-3HG MOGAT3 MGST2 APOB SMARCA1 NDUFS1 SELENOP ALKBH7 GSTP1
TMEM183A MRPL23-AS1 RANBP1 PFKFB1 LMNB2 SERPINA11 CWF19L2 IRF2BP2 RAB11B GSTA7P POLD3 FZD3 CCL16 QSOX2 TRMT2A PUS10 PHF8 ARNT SRP14 SLC27A5 B4GALT1 ACE2 APOA1 MIR4437 LOC145837
IRS1 NECTIN4 PCK1 HPN TIGD2 COX7A2 TTI2 FBXO40 OGFR H4C3 GRB7 RRP7A TMEM183BP DCHS1 POLDIP3 ANGPTL1 ATP11A MED1 SLC50A1 FAHD1 FILIP1L URGCP-MRPS24 TOP2A KNG1 TBC1D22A
HIGD1A PJA2 FABP1 BDH1 ALLC PHAF1 TRIP10 SLC25A20 HUS1 FGA MGAT4A SARM1 GFER NIBAN1 LOC284865 UAP1 ERRFI1 MIR4708 LCAT APOA2 PLA2G2E ARG1 PLXNB1 AGT GXYLT2
PRR35 STK11 GTSF1L UBE2K ZDHHC4 A1BG APOA5 MIR663B EXOC3L4 MXRA8 SHPRH SEPTIN1 SPCS1 EFL1 ALDH3A2 SERPINE1 SLC29A4 ARHGEF16 HDIP1 NEAT1 MIR4734 LIME1 SMARCD2 MIR3616 MBD6
ASGR1 SKIDA1 ABCC3 PBOV1 ARRB1 PRAP1 HRG ELOVL6 DEPP1 LOC399715 RFFL LOC286359 MYADM COX17 AMPD2 A2M PPP1R27 DAGLB CCL20 MIR7-3 PTTG2 BCL2A1 ZNF44 FBXO36 DHRS3
NR0B2 H1-0 COQ10A SNRPA RNU4ATAC C8A MRPS30 G0S2 SLC51A LOC100286922 ARL8A RAB17 TWF2 KPNA7 NR1I3 MIR3148 IBTK ANKRD28 MAF CS CST5 SLC20A2 SRI TRIP12 C4BPB
MIR629 ITIH2 CCL15 DDIT3 HNMT APOC3 DNAJB3P LOC100505795 IL13RA1 ATP5MGL YAP1 RNF208 ACOX2 SLC68A1 NR2C1 SH3PXD2A ALDH4A1 C3 PLEKHA1 ADCY10 SLC22A3 NQO2 SLC17A1 NIPAL2 LEFTY1
SOAT2 RNU12 GLYATL1 ARSF SCAP SLC25A6 AOC4P TNS3 A1BG-AS1 NFE2L2 MPV17L2

Set: NR2F2_HepG2_hg19_2
